# GO0045909 positive regulation of vasodilation

Organism: Mus musculus
Source: miEAA, miRWalk GO mature

microRNAs (9):
mmu-miR-128-3p, mmu-miR-324-3p, mmu-miR-15a-5p, mmu-miR-541-5p, mmu-let-7b-5p, mmu-miR-501-3p, mmu-miR-9-5p, mmu-miR-125b-5p, mmu-miR-27b-3p
